Gene list: tRNA modification (GO:0006400)
Species: Caenorhabditis elegans
Database: WormEnrichr library GO Biological Process AutoRIF Predicted zscore
Set type: genes predicted for the term from their co-expression with genes already linked to it

Genes (200):
abhd-11.2, abhd-12, acl-11, akap-17A, apc-1, apc-10, B0001.8, B0041.8, B0432.10, B0495.9, bath-1, bath-11, bath-13, bath-14, bath-2, bath-21, bath-22, bath-3, bath-34, bath-7, btb-20, btb-3, C08F11.7, C16C8.16, C16C8.21,
C28A5.1, C30G12.6, C32H11.7, C37H5.5, C40A11.8, C45G9.2, C47G2.4, C55B7.11, cdk-11.1, cec-3, cel-1, cep-1, cids-2, cku-70, coh-4, cpf-1, ctf-18, D2005.4, D2030.7, dars-2, dcs-1, ddb-1, dom-3, drh-1, drh-3,
duo-2, eef-1B.1, eef-1G, ekl-6, eri-1, exos-2, exos-8, F07F6.7, F08F1.9, F13G3.6, F14D2.8, F30F8.1, F40E3.7, F45G2.7, F52C6.3, F52C6.4, F54D10.4, F54D5.2, F54D5.9, F55A11.4, F55A3.6, F55A3.7, F55G1.6, F56B3.4, F59A7.7,
F59H6.14, fan-1, fbf-1, fbxa-107, fbxa-109, fbxa-117, fbxa-118, fbxa-129, fbxa-145, fbxa-193, fbxa-197, fbxa-203, fbxa-204, fbxa-205, fbxa-206, fbxa-207, fbxa-210, fbxa-212, fbxa-217, fbxa-95, fbxc-43, fbxl-2, fubl-4, gly-14, got-2.1,
gro-1, hal-2, hda-6, heri-1, hira-1, hrpk-2, hsf-2, htp-3, ify-1, ints-11, ints-2, ints-4, K01A11.3, K06B9.4, lipt-1, M162.9, M18.6, madf-6, madf-8, mes-6, msh-2, msh-5, mtm-1, mtr-4, nhr-249,
nol-9, nop-1, npp-15, nrde-1, nyn-1, oef-1, pafo-1, pash-1, pde-12, pgs-1, pid-1, pir-2, polk-1, polq-1, prp-18, rad-50, rde-10, rpa-1, rpap-2, rpb-3, rpoa-2, rrf-3, ruvb-1, set-28, skpt-1,
slfl-3, smc-5, smn-1, snpc-1.1, snpc-3.4, T05C7.6, T08B2.4, T10E9.2, T14B4.1, T16H12.13, T23E1.2, tads-1, taf-11.3, tag-124, teg-4, tftc-3, toca-2, ttc-5, tut-2, txt-7, use-1, uvs-1, vkmt-1, vps-51, W04A8.2,
W06A11.4, W06D11.1, Y102A5C.35, Y32G9A.13, Y34F4.3, Y37D8A.25, Y37H2A.18, Y37H9A.4, Y37H9A.5, Y47G6A.25, Y48G1BM.8, Y49E10.7, Y53C10A.1, Y54G11A.3, Y55D5A.2, Y55F3BR.10, Y57A10A.4, Y71F9AL.1, Y71H2B.11, Y73B3A.7, Y73F8A.37, ythc-2, zhp-3, ZK287.7, ztf-18
